GO term: SCF ubiquitin ligase complex
Species: Homo sapiens
Database: Gene Ontology annotations
Description: A ubiquitin ligase complex in which a cullin from the Cul1 subfamily and a RING domain protein form the catalytic core; substrate specificity is conferred by a Skp1 adaptor and an F-box protein. SCF complexes are involved in targeting proteins for degradation by the proteasome. The best characterized complexes are those from yeast and mammals (with core subunits named Cdc53/Cul1, Rbx1/Hrt1/Roc1).
Identifier: GO:0019005
Synonyms: CDL1 complex; CRL1 complex; Cul1-RING ubiquitin ligase complex; cullin-RING ligase 1; SCF complex; Skp1/Cul1/F-box protein complex
Parent terms: is a cullin-RING ubiquitin ligase complex
Aspect: cellular component
Evidence codes: IBA biological aspect of ancestor; IDA direct assay; IEA electronic annotation; IPI physical interaction; ISS sequence or structural similarity; NAS non-traceable author statement; TAS traceable author statement

Genes annotated directly (67):
- FBXL15 (F-box and leucine rich repeat protein 15): part of, IDA PMID:21572392; IPI PMID:21572392; IBA
- FBXO34 (F-box protein 34): part of, NAS PMID:34445249
- FBXO17 (F-box protein 17): part of, IDA PMID:18203720; NAS PMID:34445249; IBA
- FBXW7 (F-box and WD repeat domain containing 7): part of, IDA PMID:12628165; IDA PMID:15103331; IDA PMID:17434132; IDA PMID:28007894; 1 more
- TRIM21 (tripartite motif containing 21): colocalizes with, IDA PMID:16880511
- SKP2 (S-phase kinase associated protein 2): part of, IPI PMID:11961546; IDA PMID:16880511; IDA PMID:22464731; IBA; 1 more
- FBXL19 (F-box and leucine rich repeat protein 19): part of, IDA PMID:22660580; IBA; IEA
- FBXO21 (F-box protein 21): part of, NAS PMID:34445249
- FBXL17 (F-box and leucine rich repeat protein 17): part of, IDA PMID:24035498; IBA
- FBXO16 (F-box protein 16): part of, NAS PMID:34445249
- FBXO47 (F-box protein 47): part of, NAS PMID:34445249
- FBXL6 (F-box and leucine rich repeat protein 6): part of, IEA; IBA
- FBXL7 (F-box and leucine rich repeat protein 7): part of, IDA PMID:25778398; ISS; IBA; IEA
- FBXL3 (F-box and leucine rich repeat protein 3): part of, IDA PMID:17463251; IBA
- FBXO41 (F-box protein 41): part of, NAS PMID:34445249
- BTRC (beta-transducin repeat containing E3 ubiquitin protein ligase): part of, IDA PMID:12820959; IDA PMID:16705181; IDA PMID:19966869; NAS PMID:34445249; 2 more
- FBXO28 (F-box protein 28): part of, NAS PMID:34445249
- FBXO9 (F-box protein 9): part of, IDA PMID:23263282; NAS PMID:34445249; IBA
- FBXO30 (F-box protein 30): part of, NAS PMID:34445249
- FBXO33 (F-box protein 33): part of, NAS PMID:34445249
- FBXW12 (F-box and WD repeat domain containing 12): part of, NAS PMID:26171402
- FBXO43 (F-box protein 43): part of, NAS PMID:34445249
- FBXO39 (F-box protein 39): part of, NAS PMID:34445249; IBA
- FBXW11 (F-box and WD repeat domain containing 11): part of, IDA PMID:16880511; IDA PMID:20347421; NAS PMID:20498703; IBA; 1 more
- FBXW10 (F-box and WD repeat domain containing 10): part of, NAS PMID:20498703
- SKP1 (S-phase kinase associated protein 1): part of, IDA PMID:11956208; IPI PMID:11961546; IDA PMID:12820959; IDA PMID:15103331; 22 more
- FBXO25 (F-box protein 25): part of, NAS PMID:34445249; ISS; IBA
- FBXO22 (F-box protein 22): part of, NAS PMID:34445249; IBA
- CUL1 (cullin 1): part of, IDA PMID:11956208; IPI PMID:11961546; IDA PMID:15103331; IDA PMID:15145941; 21 more
- FBXO42 (F-box protein 42): part of, NAS PMID:34445249; IBA
- FBXO44 (F-box protein 44): part of, IDA PMID:18203720; NAS PMID:34445249; IBA
- USP47 (ubiquitin specific peptidase 47): part of, IDA PMID:19966869
- FBXO15 (F-box protein 15): part of, NAS PMID:34445249; IBA
- FBXW9 (F-box and WD repeat domain containing 9): part of, NAS PMID:15520277
- RBX1 (ring-box 1): part of, IDA PMID:11956208; IPI PMID:11961546; IDA PMID:15103331; NAS PMID:15520277; 15 more
- FBXO7 (F-box protein 7): part of, IDA PMID:15145941; TAS PMID:16510124; NAS PMID:34445249
- FBXO4 (F-box protein 4): part of, IDA PMID:20181953; NAS PMID:34445249; IBA; IEA
- FBXL21P (F-box and leucine rich repeat protein 21, pseudogene): part of, ISS; IBA
- FBXO27 (F-box protein 27): part of, IDA PMID:18203720; NAS PMID:34445249; IBA
- FBXL2 (F-box and leucine rich repeat protein 2): part of, IDA PMID:23604317; IDA PMID:26037928; IBA
- FBXO38 (F-box protein 38): part of, TAS PMID:30487606; NAS PMID:34445249
- FBXO31 (F-box protein 31): part of, IDA PMID:19412162; IDA PMID:31413110; NAS PMID:34445249; IDA PMID:39880951; 1 more
- ARIH1 (ariadne RBR E3 ubiquitin protein ligase 1): colocalizes with, IDA PMID:24076655; IDA PMID:27565346
- FBXO46 (F-box protein 46): part of, IDA PMID:30171069; NAS PMID:34445249
- CCNF (cyclin F): part of, IDA PMID:20596027; NAS PMID:20596027
- FBH1 (F-box DNA helicase 1): part of, IDA PMID:11956208; IDA PMID:19736316; IDA PMID:25585578; NAS PMID:34445249
- LMO7 (LIM domain 7): part of, NAS PMID:34445249
- FBXO6 (F-box protein 6): part of, IDA PMID:19716789; NAS PMID:34445249; IBA; IEA
- FBXO3 (F-box protein 3): part of, IDA PMID:24403578; IDA PMID:26037928; NAS PMID:34445249
- FBXW4 (F-box and WD repeat domain containing 4): part of, NAS PMID:34445249; IBA
- KDM2B (lysine demethylase 2B): part of, IPI PMID:33692209; IEA
- CUL7 (cullin 7): part of, NAS PMID:35982156
- FBXO5 (F-box protein 5): part of, NAS PMID:34445249
- FBXO8 (F-box protein 8): part of, NAS PMID:34445249
- FBXO40 (F-box protein 40): part of, NAS PMID:34445249
- FBXO36 (F-box protein 36): part of, NAS PMID:34445249
- FBXW2 (F-box and WD repeat domain containing 2): part of, NAS PMID:34445249
- TSPAN17 (tetraspanin 17): part of, NAS PMID:34445249
- FBXO32 (F-box protein 32): part of, IDA PMID:26753747; NAS PMID:34445249; IBA
- CACYBP (calcyclin binding protein): part of, IBA; IEA
- FBXO10 (F-box protein 10): part of, NAS PMID:34445249
- FBXO2 (F-box protein 2): part of, NAS PMID:34445249; ISS; IBA; IEA
- FBXW5 (F-box and WD repeat domain containing 5): part of, IDA PMID:21725316; NAS PMID:34445249; IEA
- FBXO11 (F-box protein 11): part of, IPI PMID:17098746
- FBXO24 (F-box protein 24): part of, NAS PMID:34445249; IEA
- FBXL5 (F-box and leucine rich repeat protein 5): part of, IDA PMID:19762596; IDA PMID:19762597; IPI PMID:19762597; IBA
- FBXW8 (F-box and WD repeat domain containing 8): part of, NAS PMID:35982156; IEA

Genes annotated directly: part of, IBA (22):
AMN1 CKS1B CKS2 CUL2 CUL5 DMAC2 FBXL12 FBXL13 FBXL14 FBXL16 FBXL20 FBXL4 FBXL8 FBXO45 FBXO48 NCCRP1 SPSB1 SPSB2 SPSB3 SPSB4 TMEM183A TMEM183BP

Shown not to apply (1):
- PRKN (parkin RBR E3 ubiquitin protein ligase): part of, IDA PMID:12628165
